Organism: Homo sapiens
Source: miEAA, MNDR precursor

microRNAs (21):
hsa-mir-769, hsa-mir-654, hsa-mir-600, hsa-mir-627, hsa-mir-662, hsa-mir-935, hsa-mir-1180, hsa-mir-195, hsa-mir-545, hsa-mir-200b, hsa-mir-1287, hsa-mir-589, hsa-mir-1247, hsa-mir-511, hsa-mir-1236, hsa-mir-611, hsa-mir-619, hsa-mir-635, hsa-mir-641, hsa-mir-15b, hsa-mir-582

microRNA set: Tongue neoplasms
